Structure: octopaminergic AL2 neuron
Species: Drosophila melanogaster
Database: Alliance of Genome Resources curated wild-type expression
Description: Octopaminergic neuron whose cell body is located in a cluster in the ventromedial border of the antennal lobe. One neurite runs along the esophagus foramen to the posterior slope where it branches, forming spiny dendritic arborizations. It has axonal projections that innervate the optic lobe. There are seven cells in this cluster that belong to two main subtypes, OA-AL2i and AL2b (Busch et al., 2009).
Identifier: FBbt:00110139
Synonyms: OA-AL2; octopaminergic neuron of the antennal lobe
Parent terms: is a supraesophageal ganglion neuron; is a adult interneuron; is a input/output neuron; is a adult octopaminergic neuron

Genes expressed here (4):
- Octalpha2R (alpha2-adrenergic-like octopamine receptor): (adult stage, in situ reporter) PMID:32060912
- Octbeta2R (Octopamine beta2 receptor): (adult stage, in situ reporter) PMID:32060912
- Tbh (Tyramine beta hydroxylase): (adult stage, immunohistochemistry) PMID:23284851
- Tdc2 (Tyrosine decarboxylase 2): (adult stage, in situ reporter) PMID:23103875; (adult stage, in situ reporter) PMID:19235225; 1 more
